Organism: Mus musculus
Source: RegNetwork

Targets (1791):
0610009L18Rik, 1110065P20Rik, 1700007L15Rik, 1700016L04Rik, 1700030A11Rik, 1700049E22Rik, 1700052K11Rik, 1700101I11Rik, 1700101O22Rik, 1700120K04Rik, 1700121N20Rik, 1810019D21Rik, 2210408F21Rik, 2300009A05Rik, 2310061I04Rik, 2310068J16Rik, 2500004C02Rik, 2510039O18Rik, 2610316D01Rik, 2610318N02Rik, 2700089I24Rik, 2810013P06Rik, 3110021A11Rik, 3110045C21Rik, 4930426D05Rik,
4930483O08Rik, 4930505G20Rik, 4930544D05Rik, 4930562F07Rik, 4932441J04Rik, 4933425B07Rik, 5730405O15Rik, 5730420D15Rik, 5830432E09Rik, 6430571L13Rik, 9030612E09Rik, 9330162B11Rik, 9330179D12Rik, 9430014N10Rik, 9530036O11Rik, 9630013A20Rik, A1cf, A330023F24Rik, A430090L17Rik, A530013C23Rik, A530088E08Rik, A730063M14Rik, A930001A20Rik, A930003O13Rik, A930006I01Rik,
AA413626, AA543186, Aak1, Aar2, Abcd3, Abcg1, Abhd14b, Abi3bp, Acaa1a, Acad12, Acat2, Acot2, Acox1, Acp2, Acsbg1, Acsbg2, Acsl1, Acsl3, Acsl4, Acsl5, Acsl6, Adamts15, Adamts7, Adgrb2, Adipoq,
Adora1, Adprm, Adra1b, Adrb3, Agbl4, Agmat, Agpat1, Ahcyl2, Ahsg, AI854517, Aimp2, Aip, Akap5, Akt1s1, Aldh1a3, Aldoart2, Alox5ap, Amot, Angptl4, Angptl7, Angptl8, Ankrd52, Ankrd66, Ap1b1, Ap1g2,
Ap3b2, Apbb3, Apc, Apoa2, Apoc4, Apoe, Aqp7, Arfgap3, Arhgap1, Arhgap11a, Arhgap18, Arhgap30, Arhgap31, Arhgef2, Arhgef25, Arid1a, Arid3c, Arih2, Arl6ip1, Arl6ip4, Asah1, Asb2, Ascl1, Asgr1, Asic1,
Asph, Atcayos, Atosb, Atp1b1, Atp1b4, Atp2a2, Atp5if1, Atp5pd, Atp5pf, Atpaf1, B130024G19Rik, B3gat3, Bad, BC030307, BC053749, BC055111, BC056474, BC057079, Bcas3os1, Bckdk, Bcl2, Bco1, Becn1, Bicc1, Birc6,
Blk, Bmi1, Bmp1, Bnipl, Boc, Brd2, Brix1, Bsdc1, Btbd8, Btf3l4, C1qtnf3, C230037L18Rik, C230079O03Rik, C230096C10Rik, C330022C24Rik, Ca15, Cacnb1, Cacng5, Cacng8, Cadm1, Calcr, Calhm5, Camk1d, Camk4, Camkk1,
Camkmt, Canx, Capn10, Capn11, Carinh, Carns1, Casp3, Cav1, Cavin3, Cbfa2t2, Cbfb, Cbx5, Ccdc163, Ccdc172, Ccdc51, Ccdc71, Ccnd3, Ccni, Cd36, Cdc42ep2, Cdh1, Cdh24, Cdhr5, Cdk17, Cdk18,
Cdk19, Cdk5, Cdk8, Cdk9, Cdon, Cdx1, Ceacam1, Ceacam10, Cebpa, Cebpb, Cebpe, Cecr2, Celf2, Cert1, Chmp2a, Chmp5, Chtf8, Ciita, Cimap1b, Ckm, Ckmt1, Cks1b, Cldn22, Cldn24, Clec11a,
Clec16a, Clspn, Cluh, Cmtr1, Cnbd2, Cnga3, Cngb1, Cnnm2, Cnot12, Cnot2, Cnot3, Cnot7, Cnot9, Cnr1, Cnst, Cntfr, Cntrob, Col15a1, Col23a1, Col4a2, Col8a2, Commd2, Commd3, Cops4, Coq10a,
Coro6, Cpa2, Cpeb3, Cpne5, Cpt1a, Cpt1b, Cpt1c, Creb5, Cryab, Crybg2, Csde1, Csnk1a1, Cst6, Cstpp1, Ctf2, Cuedc1, Cuta, Cxcl12, Cyba, Cyp26a1, Cyp27a1, Cysrt1, D030045P18Rik, D16Ertd519e, D4Ertd617e,
D930028M14Rik, Dbi, Dbil5, Dbndd2, Dbp, Dclre1a, Dcun1d4, Ddit3, Ddost, Ddx51, Def6, Dhrs1, Dhx58, Dipk2a, Disp1, Dlc1, Dlg3, Dlgap1, Dll3, Dmpk, Dnah2, Dnai1, Dnai4, Dnaja2, Dnajb3,
Dnd1, Dnlz, Dock11, Dolpp1, Dph1, Drap1, Dstyk, Dtd1, Duox2, Duoxa2, Dus2, Dusp29, Dusp3, E230016K23Rik, E530011L22Rik, Ebf1, Ebf4, Ece1, Ece2, Ecel1, Ech1, Edn3, Eef1d, Eefsec, Eftud2,
Egfl8, Egflam, Egln2, Egr1, Egr2, Ehmt2, Eif4g1, Eif5, Eif5a, Ell2, Elp2, Emc10, Emc8, Emc9, Eme1, Emg1, Eml2, Eml3, Emx2os, Ensa, Ep300, Epb41l1, Epha4, Esm1, Espn,
Esr2, Esrra, Esrrb, Esrrg, Etfdh, Etv3, Etv5, Evi5, Evx1os, Exd1, Exoc8, Exosc6, Eya2, F10, Fabp1, Fabp2, Fabp4, Fabp5, Fam114a2, Fam187b, Fam209, Fam217a, Fam78a, Fam98c, Fasl,
Fau, Fbrs, Fbxl8, Fbxo44, Fbxo6, Fbxo8, Fcer2a, Fen1, Fes, Fggy, Fhl3, Fkbp10, Fkbp5, Flna, Fn1, Fndc10, Fosl2, Foxb2, Foxh1, Foxl2os, Foxo3, Foxo4, Foxp2, Frey1, Frmd8,
Frs3, Fus, Fut1, Fzd10, Gabarap, Gabpa, Gabrr2, Galk1, Galnt18, Garre1, Gas5, Gata2, Gata3, Gata5os, Gbx1, Gch1, Gem, Gjd3, Gk, Gk2, Glb1l, Gm10069, Gm10389, Gm10658, Gm11190,
Gm12522, Gm128, Gm15612, Gm16551, Gm16701, Gm16793, Gm16998, Gm1715, Gm20063, Gm2093, Gm2518, Gm4787, Gm5105, Gm5414, Gm9054, Gmnn, Gnai1, Gnaq, Gngt1, Gnptg, Gnrhr, Gorasp2, Gp1bb, Gpn1, Gpr101,
Gpr180, Gpr68, Gpx1, Gpx3, Gramd2a, Greb1, Gria3, Grid2ip, Gsx2, Gtpbp2, Guca1a, Gucy2c, Gys2, Gzmm, H1f5, H1f9, H2bc18, H3c13, H3c14, H3c15, H3f3a, Haghl, Hars1, Haus7, Hba-a1,
Hba-a2, Hbb-y, Hbq1b, Hdac1, Hdac11, Hdac3, Hddc3, Hectd3, Hes7, Hexim2, Hgf, Hgfac, Hid1, Hikeshi, Hilpda, Hipk1, Hipk4, Hirip3, Hnf4a, Hnrnpdl, Hnrnpul2, Hoxa11os, Hoxb2, Hoxb3, Hoxb5,
Hoxc10, Hoxc11, Hoxc5, Hoxc9, Hoxd10, Hpcal1, Hr, Hs3st2, Hsd17b2, Hsd3b7, Hsdl2, Hspa1l, Hspa5, Hspb7, Htr4, Htra2, Hyal1, Hyal3, Ifi35, Ift43, Il10, Il1bos, Il1rapl1, Il25, Il34,
Il4, Immt, Impdh1, Inca1, Ip6k2, Irf1, Irf2bpl, Irf5, Irf9, Ist1, Itga1, Itgal, Itih1, Itln1, Jmjd1c, Jmjd7, Jph3, Kat7, Katnal1, Kbtbd4, Kbtbd6, Kcna5, Kcnab3, Kcne1, Kcne5,
Kcnh2, Kcnh7, Kcnj11, Kcnj12, Kcnj16, Kcnj3, Kcnma1, Kctd1, Kctd11, Kctd5, Kdm6b, Kif20a, Kin, Klf2, Klf4, Klf5, Klhdc3, Klhl33, Klhl41, Klk10, Klk13, Klk5, Klk6, Kmt2a, Kncn,
Krt222, Krt6a, Krt6b, Krt79, Krt8, Lancl3, Larp4b, Lat, Lbx2, Lcmt2, Ldaf1, Ldb1, Leng1, Lep, Letm2, Lgals4, Lgals6, Lgi2, Lhfpl1, Lin28a, Lins1, Lix1l, Llgl1, Lman1l, Lmf2,
Lmo2, Lncbate10, LOC329427, Loxl1, Lpl, Lrfn1, Lrit2, Lrp1, Lrp4, Lrp6, Lrrc3c, Lrrc4, Lrrc4b, Lrrc73, Lrrn2, Lsm2, Lsr, Ltap1, Lysmd1, Mafg, Magi1, Magi2, Man2b1, Manf, Map1a,
Map2k7, Map3k11, Map3k14, Mapk14, Marchf1, Marchf2, Mark1, Marveld1, Mat2a, Mdk, Med1, Med10, Med11, Med12, Med13, Med13l, Med14, Med15, Med16, Med17, Med18, Med19, Med21, Med23, Med25,
Med26, Med27, Med30, Med31, Med4, Med7, Meioc, Men1, Meox2, Metrnl, Mettl2, Mettl21a, Mgat4a, Mir101b, Mir10b, Mir1187, Mir1190, Mir1197, Mir124-2hg, Mir1249, Mir124a-1, Mir124a-1hg, Mir124a-3, Mir125a, Mir129-2,
Mir130b, Mir138-2, Mir141, Mir142, Mir153, Mir188, Mir1892, Mir1893, Mir1896, Mir1898, Mir1905, Mir1907, Mir1931, Mir1946b, Mir1956, Mir1971, Mir1982, Mir200a, Mir200b, Mir200c, Mir202, Mir205, Mir207, Mir210, Mir211,
Mir2139, Mir218-1, Mir21b, Mir26b, Mir2861, Mir28b, Mir299a, Mir301b, Mir3062, Mir3073a, Mir3081, Mir3082, Mir3083, Mir30a, Mir323, Mir329, Mir330, Mir343, Mir344i, Mir3473b, Mir350, Mir351, Mir378c, Mir379, Mir380,
Mir3960, Mir3963, Mir3966, Mir3968, Mir3969, Mir3971, Mir411, Mir429, Mir450-1, Mir450-2, Mir450b, Mir451b, Mir499, Mir5098, Mir5101, Mir5106, Mir5108, Mir5114, Mir5115, Mir5116, Mir5120, Mir5124a, Mir5125, Mir5126, Mir5130,
Mir5131, Mir5135, Mir532, Mir542, Mir568, Mir5709, Mir599, Mir615, Mir6239, Mir6240, Mir6244, Mir6335, Mir6337, Mir6338, Mir6339, Mir6342, Mir6350, Mir6352, Mir6357, Mir6365, Mir6369, Mir6371, Mir6374, Mir6378, Mir6379,
Mir6389, Mir6390, Mir6391, Mir6395, Mir6396, Mir6397, Mir6401, Mir6409, Mir6410, Mir6414, Mir6420, Mir6541, Mir669g, Mir669j, Mir678, Mir681, Mir688, Mir690, Mir691, Mir693, Mir697, Mir7-1, Mir705, Mir706, Mir707,
Mir709, Mir711, Mir713, Mir717, Mir721, Mir758, Mir767, Mir875, Mir9-2, Mir92b, Mir99b, Mirlet7c-1, Mirlet7e, Mlh3, Mmp11, Mmp1a, Mmp1b, Mmp3, mmu-let-7c-1-3p, mmu-let-7c-5p, mmu-let-7e-3p, mmu-let-7e-5p, mmu-miR-101b-3p, mmu-miR-101b-5p, mmu-miR-103-3p,
mmu-miR-106a-3p, mmu-miR-106a-5p, mmu-miR-107-3p, mmu-miR-107-5p, mmu-miR-10b-3p, mmu-miR-10b-5p, mmu-miR-1197-3p, mmu-miR-1197-5p, mmu-miR-1199-3p, mmu-miR-1199-5p, mmu-miR-124-3p, mmu-miR-124-5p, mmu-miR-1249-3p, mmu-miR-1249-5p, mmu-miR-1251-3p, mmu-miR-1251-5p, mmu-miR-125a-3p, mmu-miR-125a-5p, mmu-miR-129-1-3p, mmu-miR-129-2-3p, mmu-miR-129-5p, mmu-miR-130b-3p, mmu-miR-130b-5p, mmu-miR-133b-3p, mmu-miR-133b-5p,
mmu-miR-134-3p, mmu-miR-134-5p, mmu-miR-135a-1-3p, mmu-miR-135a-2-3p, mmu-miR-135a-5p, mmu-miR-137-3p, mmu-miR-137-5p, mmu-miR-138-2-3p, mmu-miR-138-5p, mmu-miR-141-3p, mmu-miR-141-5p, mmu-miR-142-3p, mmu-miR-142-5p, mmu-miR-148a-3p, mmu-miR-148a-5p, mmu-miR-148b-3p, mmu-miR-149-3p, mmu-miR-149-5p, mmu-miR-150-3p, mmu-miR-150-5p, mmu-miR-153-3p, mmu-miR-153-5p, mmu-miR-181a-2-3p, mmu-miR-181a-5p, mmu-miR-181b-5p,
mmu-miR-182-5p, mmu-miR-183-5p, mmu-miR-1839-3p, mmu-miR-1839-5p, mmu-miR-1843a-3p, mmu-miR-1843a-5p, mmu-miR-187-3p, mmu-miR-187-5p, mmu-miR-188-3p, mmu-miR-188-5p, mmu-miR-18b-3p, mmu-miR-18b-5p, mmu-miR-1933-3p, mmu-miR-1933-5p, mmu-miR-1934-3p, mmu-miR-1934-5p, mmu-miR-1935, mmu-miR-193a-3p, mmu-miR-193a-5p, mmu-miR-1941-3p, mmu-miR-1941-5p, mmu-miR-1943-5p, mmu-miR-1947-3p, mmu-miR-1947-5p, mmu-miR-1964-3p,
mmu-miR-1964-5p, mmu-miR-1966-3p, mmu-miR-1966-5p, mmu-miR-196a-2-3p, mmu-miR-196a-5p, mmu-miR-1982-5p, mmu-miR-1982.1-3p, mmu-miR-1982.2-3p, mmu-miR-199b-3p, mmu-miR-199b-5p, mmu-miR-19b-2-5p, mmu-miR-19b-3p, mmu-miR-1b-3p, mmu-miR-1b-5p, mmu-miR-200a-3p, mmu-miR-200a-5p, mmu-miR-200b-3p, mmu-miR-200b-5p, mmu-miR-200c-3p, mmu-miR-200c-5p, mmu-miR-202-3p, mmu-miR-202-5p, mmu-miR-205-3p, mmu-miR-205-5p, mmu-miR-208a-3p,
mmu-miR-208a-5p, mmu-miR-208b-3p, mmu-miR-208b-5p, mmu-miR-20b-3p, mmu-miR-20b-5p, mmu-miR-210-3p, mmu-miR-210-5p, mmu-miR-211-3p, mmu-miR-211-5p, mmu-miR-217-3p, mmu-miR-217-5p, mmu-miR-218-1-3p, mmu-miR-218-5p, mmu-miR-219-1-3p, mmu-miR-219-2-3p, mmu-miR-219-5p, mmu-miR-21a-3p, mmu-miR-21a-5p, mmu-miR-223-3p, mmu-miR-223-5p, mmu-miR-26b-3p, mmu-miR-26b-5p, mmu-miR-290-3p, mmu-miR-290-5p, mmu-miR-291a-3p,
mmu-miR-291a-5p, mmu-miR-291b-3p, mmu-miR-291b-5p, mmu-miR-292-3p, mmu-miR-292-5p, mmu-miR-293-3p, mmu-miR-293-5p, mmu-miR-294-3p, mmu-miR-294-5p, mmu-miR-295-3p, mmu-miR-295-5p, mmu-miR-297a-5p, mmu-miR-299a-3p, mmu-miR-299a-5p, mmu-miR-299b-3p, mmu-miR-299b-5p, mmu-miR-29a-3p, mmu-miR-29a-5p, mmu-miR-300-3p, mmu-miR-300-5p, mmu-miR-301b-3p, mmu-miR-301b-5p, mmu-miR-302a-3p, mmu-miR-302a-5p, mmu-miR-302b-3p,
mmu-miR-302b-5p, mmu-miR-302c-3p, mmu-miR-302c-5p, mmu-miR-302d-5p, mmu-miR-3059-3p, mmu-miR-3059-5p, mmu-miR-3062-3p, mmu-miR-3062-5p, mmu-miR-3063-3p, mmu-miR-3063-5p, mmu-miR-3067-3p, mmu-miR-3067-5p, mmu-miR-3069-3p, mmu-miR-3069-5p, mmu-miR-3070a-3p, mmu-miR-3070a-5p, mmu-miR-3073a-3p, mmu-miR-3073a-5p, mmu-miR-3074-1-3p, mmu-miR-3074-5p, mmu-miR-3076-3p, mmu-miR-3076-5p, mmu-miR-3077-3p, mmu-miR-3077-5p, mmu-miR-3078-3p,
mmu-miR-3078-5p, mmu-miR-3079-3p, mmu-miR-3079-5p, mmu-miR-3080-3p, mmu-miR-3080-5p, mmu-miR-3081-3p, mmu-miR-3081-5p, mmu-miR-3082-3p, mmu-miR-3082-5p, mmu-miR-3083-3p, mmu-miR-3083-5p, mmu-miR-30a-3p, mmu-miR-30a-5p, mmu-miR-30b-3p, mmu-miR-30b-5p, mmu-miR-30c-2-3p, mmu-miR-30c-5p, mmu-miR-30d-3p, mmu-miR-30d-5p, mmu-miR-30e-3p, mmu-miR-30e-5p, mmu-miR-3102-3p, mmu-miR-3102-3p.2-3p, mmu-miR-3102-5p, mmu-miR-3102-5p.2-5p,
mmu-miR-3103-3p, mmu-miR-3103-5p, mmu-miR-32-3p, mmu-miR-32-5p, mmu-miR-320-3p, mmu-miR-320-5p, mmu-miR-322-3p, mmu-miR-322-5p, mmu-miR-323-3p, mmu-miR-323-5p, mmu-miR-329-3p, mmu-miR-329-5p, mmu-miR-330-3p, mmu-miR-330-5p, mmu-miR-331-3p, mmu-miR-331-5p, mmu-miR-337-3p, mmu-miR-337-5p, mmu-miR-338-3p, mmu-miR-338-5p, mmu-miR-344-3p, mmu-miR-344-5p, mmu-miR-344c-3p, mmu-miR-344c-5p, mmu-miR-344g-3p,
mmu-miR-344g-5p, mmu-miR-344h-3p, mmu-miR-344h-5p, mmu-miR-346-3p, mmu-miR-346-5p, mmu-miR-3471, mmu-miR-34b-5p, mmu-miR-34c-3p, mmu-miR-350-3p, mmu-miR-350-5p, mmu-miR-351-3p, mmu-miR-351-5p, mmu-miR-361-3p, mmu-miR-361-5p, mmu-miR-362-3p, mmu-miR-362-5p, mmu-miR-363-3p, mmu-miR-363-5p, mmu-miR-365-1-5p, mmu-miR-365-3p, mmu-miR-374c-3p, mmu-miR-374c-5p, mmu-miR-376a-3p, mmu-miR-376a-5p, mmu-miR-376b-3p,
mmu-miR-376b-5p, mmu-miR-376c-3p, mmu-miR-376c-5p, mmu-miR-378a-3p, mmu-miR-378a-5p, mmu-miR-379-3p, mmu-miR-379-5p, mmu-miR-380-3p, mmu-miR-380-5p, mmu-miR-381-3p, mmu-miR-381-5p, mmu-miR-382-3p, mmu-miR-382-5p, mmu-miR-384-3p, mmu-miR-384-5p, mmu-miR-411-3p, mmu-miR-411-5p, mmu-miR-429-3p, mmu-miR-429-5p, mmu-miR-450a-1-3p, mmu-miR-450a-2-3p, mmu-miR-450a-5p, mmu-miR-450b-3p, mmu-miR-450b-5p, mmu-miR-463-3p,
mmu-miR-463-5p, mmu-miR-465a-3p, mmu-miR-465a-5p, mmu-miR-466b-3p, mmu-miR-466b-5p, mmu-miR-466c-3p, mmu-miR-466c-5p, mmu-miR-466e-3p, mmu-miR-466e-5p, mmu-miR-466f, mmu-miR-466f-3p, mmu-miR-466f-5p, mmu-miR-466i-3p, mmu-miR-466i-5p, mmu-miR-466m-3p, mmu-miR-466m-5p, mmu-miR-467a-3p, mmu-miR-467a-5p, mmu-miR-467b-3p, mmu-miR-467b-5p, mmu-miR-467c-3p, mmu-miR-467c-5p, mmu-miR-485-3p, mmu-miR-485-5p, mmu-miR-487b-3p,
mmu-miR-487b-5p, mmu-miR-499-3p, mmu-miR-499-5p, mmu-miR-501-3p, mmu-miR-501-5p, mmu-miR-503-3p, mmu-miR-503-5p, mmu-miR-5115, mmu-miR-5117-3p, mmu-miR-5117-5p, mmu-miR-532-3p, mmu-miR-532-5p, mmu-miR-539-3p, mmu-miR-539-5p, mmu-miR-540-3p, mmu-miR-540-5p, mmu-miR-542-3p, mmu-miR-542-5p, mmu-miR-544-3p, mmu-miR-544-5p, mmu-miR-5615-3p, mmu-miR-5615-5p, mmu-miR-5617-3p, mmu-miR-5617-5p, mmu-miR-5620-3p,
mmu-miR-5620-5p, mmu-miR-5623-3p, mmu-miR-5623-5p, mmu-miR-5625-3p, mmu-miR-5625-5p, mmu-miR-574-3p, mmu-miR-574-5p, mmu-miR-582-3p, mmu-miR-582-5p, mmu-miR-615-3p, mmu-miR-615-5p, mmu-miR-654-3p, mmu-miR-654-5p, mmu-miR-6540-3p, mmu-miR-6540-5p, mmu-miR-665-3p, mmu-miR-665-5p, mmu-miR-668-3p, mmu-miR-668-5p, mmu-miR-669a-3-3p, mmu-miR-669a-3p, mmu-miR-669a-5p, mmu-miR-669b-3p, mmu-miR-669b-5p, mmu-miR-669e-3p,
mmu-miR-669e-5p, mmu-miR-669f-3p, mmu-miR-669f-5p, mmu-miR-669k-3p, mmu-miR-669k-5p, mmu-miR-680, mmu-miR-692, mmu-miR-693-3p, mmu-miR-693-5p, mmu-miR-708-3p, mmu-miR-708-5p, mmu-miR-741-3p, mmu-miR-741-5p, mmu-miR-758-3p, mmu-miR-758-5p, mmu-miR-760-3p, mmu-miR-760-5p, mmu-miR-7a-1-3p, mmu-miR-7a-2-3p, mmu-miR-7a-5p, mmu-miR-7b-3p, mmu-miR-7b-5p, mmu-miR-871-3p, mmu-miR-871-5p, mmu-miR-874-3p,
mmu-miR-874-5p, mmu-miR-875-3p, mmu-miR-875-5p, mmu-miR-876-3p, mmu-miR-876-5p, mmu-miR-877-3p, mmu-miR-877-5p, mmu-miR-878-3p, mmu-miR-878-5p, mmu-miR-880-3p, mmu-miR-880-5p, mmu-miR-881-3p, mmu-miR-881-5p, mmu-miR-9-3p, mmu-miR-9-5p, mmu-miR-92a-2-5p, mmu-miR-92a-3p, mmu-miR-92b-3p, mmu-miR-92b-5p, mmu-miR-96-5p, mmu-miR-99b-3p, mmu-miR-99b-5p, Mob4, Mocs2, Mpped2,
Mrln, Mroh7, Mrpl21, Mrpl43, Mrpl57, Mrps12, Mrps18c, Mrps26, Msantd4, Msl2, Mtfr1l, Mtmr4, Muc1, Myh1, Myh14, Myh2, Myh6, Myo15a, Nat6, Ncapd3, Ncoa1, Ncoa3, Ncoa6, Ndufa13, Ndufb10,
Ndufb11, Ndufs1, Ndufs8, Nebl, Nedd9, Nefm, Neu1, Nfatc2, Nfe2l3, Nfix, Nfkb1, Nfkb2, Nherf1, Nherf4, Nhlh1, Nhsl2, Niban2, Nip7, Nkain2, Nkx1-2, Nkx2-2, Nlrx1, Nnat, Nol4l, Nol7,
Nop16, Nos1, Nos2, Notum, Npas4, Npsr1, Nptn, Npy5r, Nr0b1, Nr0b2, Nr1d1, Nr1d2, Nr1h3, Nr1h4, Nr1i2, Nr1i3, Nr2c2ap, Nr2e1, Nr2f2, Nr2f6, Nr4a1, Nr4a2, Nr5a1, Nr5a2, Nrbf2,
Nrg3os, Nrn1l, Nron, Nsdhl, Nsg2, Nsmf, Nsun5, Ntn1, Ntn5, Ntng2, Nxph1, Obi1, Odf1, Odf4, Olfm1, Olfr43, Olfr64, Olig3, Olr1, Onecut2, Oprm1, Or10a4, Or11l3, Or2a5, Or2a57,
Or2q1, Or2y1g, Or56b1, Or6c3, Or6s1, Or6x1, Or8a1b, Or8b8, Oscp1, Otulin, P3h1, P3h3, Paip2, Pakap, Pappa2, Paqr4, Paqr7, Parp8, Parva, Pax7, Pax8, Pcbp1, Pcbp2, Pcdh1, Pcdh12,
Pcdh7, Pcdha4, Pcdha4b, Pcdha6, Pcdhb14, Pcdhb16, Pcdhb18, Pcdhb3, Pcdhga10, Pcdhga6, Pcdhga9, Pcdhgb5, Pck1, Pck2, Pclo, Pcnx3, Pde4dip, Pdk4, Pdzk1, Per1, Pes1, Pex11a, Pfn1, Pgap2, Pgbd1,
Pgc, Pgk1, Phf23, Phf5a, Phkg2, Phlda3, Phospho1, Phyh, Pibf1, Pigb, Pik3c2g, Pik3cg, Pitx3, Pkn1, Pkp4, Pla2g2f, Plagl1, Plat, Plin1, Plin4, Plppr1, Plppr4, Pltp, Plxnb1, Pmel,
Pml, Pnkd, Pola1, Pold1, Polk, Polr3g, Polr3gl, Pon1, Pou2f3, Pou5f2, Pou6f1, Ppara, Ppard, Ppargc1a, Ppfia4, Ppil3, Ppil6, Ppm1l, Ppm1n, Ppp1r1a, Ppp1r1b, Ppp1r1c, Ppp1r3e, Ppp1r9b, Ppp2ca,
Ppp2r2c, Ppp3ca, Ppt2, Prag1, Prdm12, Prdm16, Prickle3, Prkaca, Prkd3, Prkg1, Prr3, Prss12, Prss46, Prxl2b, Psd, Psip1, Psmd4, Psme3ip1, Psmg3, Pspn, Pstpip1, Ptbp2, Ptcd3, Ptchd1, Pten,
Ptger2, Ptgs2, Pth1r, Ptprj, Ptprv, Pwwp2a, Qng1, Qsox2, Rab5c, Rabep1, Rabgap1l, Rad9b, Ralyl, Ramp2, Ranbp1, Ranbp17, Rap2a, Rara, Rarb, Rarg, Rasl10b, Rbfox1, Rbfox2, Rbm14, Rbm24,
Rbm38, Rbm47, Reep6, Rela, Retreg1, Rgs1, Rhoc, Rhod, Rhoq, Rhot2, Ric8b, Rin1, Rinl, Ripk4, Rmrp, Rnf151, Rnf223, Rnf31, Rnf5, Robo2, Rom1, Rorc, Rpain, Rpl27, Rpl27a,
Rpl37, Rplp2, Rplp2-ps1, Rprd1b, Rprm, Rps2, Rps27, Rps27rt, Rrm1, Rtcb, Rtf2, Rtkn, Rtn4, Rxfp2, Rxra, Rxrb, Rxrg, S100a16, Sack1d, Samd4, Sapcd1, Sat1, Scamp3, Scand1, Scarb1,
Scd1, Scd2, Scd3, Scd4, Sco2, Scrn2, Sct, Scube3, Scx, Sec14l5, Sec23a, Sec24a, Sec24c, Sec61b, Sel1l3, Senp2, Septin1, Sf3b3, Sftpc, Sh2d7, Sh3bp2, Sh3d19, Shank2, Shf, Shfl,
Shh, Siah2, Sigirr, Siglec15, Sirt1, Six2, Slc11a2, Slc22a1, Slc25a11, Slc25a20, Slc25a23, Slc25a41, Slc25a46, Slc26a1, Slc26a3, Slc27a1, Slc27a4, Slc2a4, Slc30a10, Slc32a1, Slc35a2, Slc35c1, Slc35e4, Slc35f3, Slc35g1,
Slc35g3, Slc44a1, Slc4a2, Slc4a3, Slc4a9, Slc5a1, Slc5a4a, Slc60a1, Slc7a8, Slc9a3, Slco2b1, Slf2, Slitrk2, Smarcd3, Smdt1, Smim1, Snap25, Snhg9, Snora15, Snora28, Snora3, Snora5c, Snora64, Snora78, Snord47,
Snord66, Snord70, Snord72, Snord8, Sntb2, Snx18, Socs5, Sorbs1, Sorl1, Sox15, Sox2ot, Sp2, Sp9, Spaca4, Spaca6, Spata20, Spata3, Speg, Sphk2, Spn, Spock2, Spsb4, Srl, Srm, Srrm1,
Srsf11, Ssbp3, Ssmem1, Sstr2, Sstr3, Stard13, Stat5a, Stc1, Steap2, Stk16, Stkld1, Stoml2, Stra6, Stt3b, Stx18, Suds3, Sumo1, Surf6, Sv2a, Swap70, Syce2, Syn1, Syn2, Syne1, Syt4,
Syt6, Szt2, Tac2, Tac4, Taf2, Taf5l, Tafa5, Tagln2, Taz, Tbc1d22a, Tbc1d24, Tbc1d8, Tbc1d8b, Tbl1xr1, Tbr1, Tbx21, Tbx6, Tcam1, Tcf12, Tcf23, Tctn1, Teddm2, Ten1, Tex13a, Tfap2c,
Tfr2, Tgfb1, Tgfb1i1, Tgif1, Tgs1, Thap12, Thpo, Thrb, Thtpa, Tirap, Tle1, Tle2, Tln1, Tmem120a, Tmem127, Tmem131l, Tmem198, Tmem201, Tmem237, Tmem253, Tmem37, Tmem52, Tmt1b, Tnf, Tnfrsf11b,
Tnfrsf25, Tnfrsf4, Tnk2os, Tnp1, Tomm40, Tpbg, Tpcn1, Tppp2, Tpsb2, Tpsg1, Trappc1, Trarg1, Trdn, Trerf1, Trim25, Trim27, Trim38, Trim65, Trmu, Trpc5, Trpv1, Trpv6, Tsc2, Tspoap1, Tssk6,
Tti1, Ttll10, Ttll13, Tub, Tymp, Tysnd1, Ubald1, Ubc, Ube2h, Ube2r2, Ubn2, Uckl1os, Ucp1, Ucp2, Ucp3, Upk2, Uprt, Uroc1, Ushbp1, Utp15, Vcp, Vdr, Vegfa, Vgf, Vps16,
Vps26b, Vwa1, Wbp11, Wdpcp, Wdr24, Wdr7, Wfdc6b, Wfikkn1, Wfikkn2, Wnt1, Wnt10b, Wnt16, Wnt3a, Xdh, Xkr8, Ypel3, Zbtb12, Zbtb8a, Zfp142, Zfp217, Zfp219, Zfp423, Zfp467, Zfp511, Zfp513,
Zfp521, Zfp607b, Zfp654, Zfp740, Zfp90, Zfr, Zfyve16, Zfyve19, Zfyve27, Zglp1, Zic1, Zmiz2, Zmynd8, Zscan29, Zswim7, Zzz3

Regulator: Pparg (peroxisome proliferator activated receptor gamma)
